CTD Gene-Chemical Interactions
Organism: Homo sapiens
Source: Harmonizome
Chemical-gene interactions curated from literature

1,4-dihydroxy-2-nonene: CYP1A2, CYP2B6, CYP2J2, CYP3A4
nitrobenzene: FAS
  A nitroarene consisting of benzene carrying a single nitro substituent. An industrial chemical used widely in the production of aniline. (Chemical Entities of Biological Interest Ontology, CHEBI_27798)
baccharin: AKR1C2, AKR1C3
Xylose: LCT
  An aldopentose, found in the embryos of most edible plants and used in medicine to test for malabsorption by administration in water to the patient. (Chemical Entities of Biological Interest Ontology, CHEBI_18222)
fluazinam: BAX, BCL2, CASP3, SOX17, TP53
  A member of the class of aminopyridines that is 2-amino-5-(trifluoromethyl)pyridine in which one of the amino hydrogens is replaced by a 3-chloro-2,6-dinitro-4-(trifluoromethyl)phenyl group. A fungicide used to control grey mould, downy mildew and other fungal pathogens. (Chemical Entities of Biological Interest Ontology, CHEBI_81843)
Xenon: BCL2, BDNF, CREB1, MAPK1, MAPK3, TRPV1
Xylitol: OAT
copper protoporphyrin IX: HMOX1
Trimipramine: SLC22A2
  A dibenzoazepine that is 10,11-dihydro-5H-dibenzo[b,f]azepine substituted by a 3-(dimethylamino)-2-methylpropyl group at the nitrogen atom. It is used as an antidepressant. (Chemical Entities of Biological Interest Ontology, CHEBI_9738)
pararosaniline: BCHE, GSTP1, NR3C1
  An iminie that is 4-methylidenecyclohexa-2,5-dien-1-imine in which both the hydrogens of the methylidene group are replaced by 4-aminophenyl groups. (Chemical Entities of Biological Interest Ontology, CHEBI_75372)
NSC 74859: CASP3, CASP8, STAT3
FPEPIR regimen: ABCB1
testosterone glucuronate: KL, UGT2B15
Pyridinium Compounds: ACHE
2-cresol: ALB, BCHE, GABRA1, GABRB2, GABRG2
Vinyl Compounds: CYP1A1, MAPK8, MAPK9
CP 154526: CRHR1, MAPK1, MAPK3, POMC, TH
aldosterone 18-glucuronide: UGT1A10, UGT2B7
methidathion: NR1I2
  An organothiophosphate insecticide that has formula C6H11N2O4PS3. (Chemical Entities of Biological Interest Ontology, CHEBI_34837)
AST 120: SLC22A6, SLC22A8, TGFB1, TIMP1
GSK690693: EIF4EBP1, TSC2
UAMC00039: DPP7
3-methoxycatechol: COMT
Scarlet Red: CYP1A1
2,2'-Dipyridyl: HIF1A, HMOX1, MMP9, VEGFA
methylmercury hydroxide: GCLC, MAOB, NOTCH1
Oxymetholone: HSD11B2, KITLG, SLC22A2
propazine: CYP19A1, PDE4A, POMC
  A diamino-1,3,5-triazine that is N,N'-di(propan-2-yl)-1,3,5-triazine-2,4-diamine substituted by a chloro group at position 6. (Chemical Entities of Biological Interest Ontology, CHEBI_38067)
xanomeline: CHRM1, CHRM4
  A tetrahydropyridine that has formula C14H23N3OS. (Chemical Entities of Biological Interest Ontology, CHEBI_10056)
CP-471,358: MMP13, MMP2, MMP9
